# CDK20 (cyclin dependent kinase 20)

Organism: Homo sapiens
Source: KEA3, Cheng.PPI library
Content: binding partners compiled by Cheng and colleagues

Interacting proteins (6):
- CCNH (cyclin H)
- CDK2 (cyclin dependent kinase 2)
- CSNK2B (casein kinase 2 beta)
- GTF2IRD1 (GTF2I repeat domain containing 1)
- MAK (male germ cell associated kinase)
- SUMO2 (small ubiquitin like modifier 2)
